Relations of Homo sapiens LYZL4 in curated interaction databases, through Pathway Commons

LYZL4 interacts with BAG3 (BioGRID) [PMID 23824909]; BMP2K (IntAct) [PMID 35452674].